Phenotype: increased placental labyrinth size
Species: Rattus norvegicus
Database: Rat Genome Database, Mammalian Phenotype annotations
Description: increase in the size of the structure where embryonic blood vessels are surrounded by trophoblast cells and maternal blood
Identifier: MP:0011520
Synonyms: enlarged placental labyrinth
Parent terms: is a abnormal placenta labyrinth size

Genes whose perturbation gives this phenotype (1):
- Foxo4 (forkhead box O4): PMID:36607602
